Organism: Homo sapiens
Source: Harmonizome dataset COMPARTMENTS Text-mining Protein Localization Evidence Scores
Set type: cellular component
Association: protein-cellular component associations from automated text-mining of biomedical literature
Measurement: association by text-mining

Genes (466):
CBX5, H3-3B, H3-3A, H3-7, SUV39H1, CBX3, H4C8, H4C9, H4C15, H4C4, H4C11, H4C5, H4C1, H4C2, H4C3, H4C12, H4C16, H4C14, H4C6, H4C13, DNMT3B, ATRX, SETDB1, CENPB, HMGB3,
MECP2, CBX1, DNMT1, DICER1, DNMT3A, HDAC9, UHRF1, TRIM28, SERPINA6, CTCF, LBR, ATM, H2AC18, H2AC19, H2AC20, H2AX, SMARCA2, SMARCA4, LMNA, HDAC1, CHAF1A, ASF1A, KMT5C, SUV39H2, KMT5B,
EZH2, PIWIL1, SALL1, KDM4B, BRCA1, MACROH2A1, ZNF222, DAXX, SRY, GTF3C1, AURKB, SMARCA5, PRR14, MBD1, CENPC, CDKN2A, SENP7, ZKSCAN7, HDLBP, DNMT3L, CENPA, RBMY1A1, AGO2, EMD, H2AZ1,
ZNF382, HNMT, PCNA, TPPP2, FXN, TRIM24, BMI1, TP53, CENPS, TERF1, HSPE1, HDAC2, CDY2A, CXXC1, H2AC11, MACROH2A2, H2AZ2, WAPL, ME3, BAZ1B, HLCS, LGALS4, ZNF331, CHD3, PTER,
H2AC12, H2AC14, H2AC17, H2AJ, H2AC7, SETD1A, H2AC8, H2AC4, H2AB1, PRC1, H2AB2, ZBTB24, SGO1, H1-4, RIF1, BCL9, HELLS, HRAS, SIRT1, TMED5, ESCO2, DEK, OR6C3, RBL1, H2AC1,
ASXL1, UBN2, LRWD1, CDY1B, CETN1, ZFP57, MYNN, PRKDC, OR4Q3, NXPH3, HP1BP3, CFI, ZWINT, BAZ1A, SETD2, ACTR6, H2BC9, H2BC26, H2BC18, KDM1A, H2BC5, H2BC4, H2BC7, H2BC1, INE1,
RBL2, OGFR, MPHOSPH8, CDAN1, NSL1, OIP5, EZH1, UHRF2, DUX4L6, RELB, BCL11B, ZNF148, LEMD3, CBX2, AGO1, TRIM66, RCOR1, PLA2G2A, MECOM, INCENP, DUX4L8, CDYL, UBN1, PML, EPC1,
RAD51, HDAC3, PPM1D, MDC1, BRD2, CHD6, CHD1, ING2, SLC5A5, BRDT, H3-5, PTMS, WIPF2, TSPY1, H1-3, CBX6, CD4, HIRA, SMARCAD1, CENPH, CDYL2, DMBX1, CTCFL, SMC6, NIPBL,
KAT5, ITFG1, C9orf78, RB1, TSPY3, TSPY10, ZFP82, KLF10, EED, SUMO1, PRKCH, YY1, SETDB2, ECEL1, TINF2, ZFY, SHCBP1, ING3, NANOG, LMNB1, CDKN1A, SP100, ADNP, MBD6, POGZ,
ATF7IP2, ZMPSTE24, ABI3BP, CNTNAP3, SLC35B3, DNTT, CHORDC1, TP53BP2, EMC10, CXXC4, DMAP1, SLBP, SALL4, HSPA4, H3C15, H3C14, H3C13, GUCY1B1, SIN3A, KLF11, ZNF629, ZNF501, ZNF763, ZNF569, ZNF44,
CDKN3, H1-2, HMGA1, OR1E1, SALL3, BCL6B, FEZ1, USF1, EP400, NPM2, PSG8, RHOT2, KDM5B, GZF1, IQUB, GFI1B, SUZ12, OXTR, SIRT2, ZNF436, SMC5, FBXW10, IKZF1, PADI4, GUCY1A1,
ASCL2, KDM4A, TCERG1, ALLC, MLH1, MARS1, IER3IP1, HAT1, SERPINB1, TOP2B, VPREB1, BACH2, ZFP1, TERT, TFPI, H1-5, CHD4, PAX3, ATF7IP, ZNF135, GMCL1, CABLES1, TOP1, APRT, RNF20,
CBX7, MBD4, TRPM5, SIX5, BAZ2A, PSIP1, AMELY, CENPE, HBP1, BDP1, DDB1, HSD17B10, PARP1, BTD, H3-4, OR6C2, AR, UBE2H, ZNF33A, TIMM17B, H1-6, ATR, MYOG, RBBP4, TBX2,
SLC6A7, BBOX1, HMGA2, YEATS4, ADAP2, CUEDC2, RAG2, HDAC4, MBD3L1, NUDT2, CCR10, PHC3, CGGBP1, RGS1, B3GLCT, ESR1, FCRL4, AKAP8, NCOR2, RAD21, PRKN, HTR1E, IGF2BP3, ENY2, CDC6,
BRD4, SMARCC2, STAG3, PGK1, FMR1, SETD7, CCNA2, ATXN7L3, MMP10, CCNA1, HNRNPDL, ZW10, RDM1, WDR83, DNAH12, DNAH14, PPAT, DNAH5, DYNC1H1, PHGDH, CHRNE, NR3C2, PGK2, DNAH9, G6PD,
NBPF10, MSL2, GAPDHS, ACYP2, ACYP1, TOX, HSF2, PARVA, RING1, EIF3A, FBXO17, SARS1, DCLK3, PORCN, COPZ1, GNRH1, SPO11, GFER, ZMYND11, DNAJA2, POMC, ASAP2, FSIP1, DPY30, STC1,
MIR210, HES4, IL5RA, NMUR2, MMP15, TBX3, CHRM2, GPT, H1-7, WNT2, ONECUT1, RUVBL2, RPL15, NOL3, HSD3B1, CFB, SLC16A7, PSMB1, SIM2, CD52, MTDH, KCNJ12, TNKS, MIS12, USP14,
MSLN, TG, ACO2, M6PR, TOM1, TBXA2R, SOX1, NPRL3, RNASEH2A, SMC1A, PRDX1, IGHV3-30, SULT2B1, PLOD1, HSF1, BUB1, CD2, NAMPT, TMPRSS15, DCTN1, DSE, TOP2A, LMNB2, AMD1, PGR,
HSD17B6, RIPK4, SHBG, NPLOC4, POT1, SIRT3, SNRPN, ETS1, PAX7, LRBA, TUBA1A, KNL1, BIN1, SQSTM1, TXN, BAGE2

Gene set: heterochromatin
A compact and highly condensed form of chromatin. (Gene Ontology, GO_0000792)
